# positive regulation of transcription elongation by RNA polymerase II (GO:0032968)

Organism: Homo sapiens
Source: miEAA, GO Annotations indirect mature

microRNAs (848):
hsa-miR-3064-3p hsa-miR-421 hsa-miR-3976 hsa-miR-30c-2-3p hsa-miR-513b-5p hsa-miR-1253 hsa-miR-106b-5p hsa-miR-1298-3p hsa-miR-550b-3p hsa-miR-365b-5p hsa-miR-7160-5p hsa-miR-761 hsa-miR-564 hsa-miR-4685-3p hsa-miR-26a-5p hsa-miR-4653-3p hsa-miR-8082 hsa-miR-149-5p hsa-miR-4266 hsa-miR-128-3p hsa-miR-6889-3p hsa-miR-6783-3p hsa-miR-425-5p hsa-miR-6867-3p hsa-miR-519e-5p
hsa-miR-5703 hsa-miR-4802-3p hsa-miR-6807-5p hsa-miR-3913-5p hsa-miR-6875-5p hsa-miR-520b-3p hsa-miR-134-5p hsa-miR-15b-5p hsa-miR-129-1-3p hsa-miR-3613-5p hsa-miR-548a-3p hsa-miR-8062 hsa-miR-6743-5p hsa-miR-6800-5p hsa-miR-6130 hsa-miR-211-5p hsa-miR-575 hsa-miR-6772-5p hsa-miR-3648 hsa-miR-146b-5p hsa-miR-1976 hsa-miR-6776-5p hsa-miR-6793-3p hsa-miR-331-5p hsa-miR-383-5p
hsa-miR-3606-5p hsa-miR-411-3p hsa-miR-6852-5p hsa-miR-4438 hsa-miR-579-3p hsa-miR-7977 hsa-miR-3187-5p hsa-miR-4707-3p hsa-miR-6788-5p hsa-miR-3622b-3p hsa-miR-331-3p hsa-miR-6738-5p hsa-miR-5694 hsa-miR-32-3p hsa-miR-214-5p hsa-miR-19a-5p hsa-miR-642a-5p hsa-miR-551b-5p hsa-miR-4732-5p hsa-miR-6829-5p hsa-miR-1303 hsa-miR-4253 hsa-miR-6780a-5p hsa-miR-4796-3p hsa-miR-6086
hsa-miR-548g-3p hsa-miR-5588-3p hsa-miR-497-5p hsa-miR-4252 hsa-miR-6860 hsa-miR-4659a-3p hsa-miR-892b hsa-miR-3938 hsa-miR-195-5p hsa-miR-3174 hsa-miR-4668-5p hsa-miR-326 hsa-miR-4695-3p hsa-miR-190a-5p hsa-miR-1262 hsa-miR-6835-3p hsa-miR-186-5p hsa-miR-3689b-5p hsa-miR-103a-3p hsa-miR-212-5p hsa-miR-5193 hsa-miR-1250-3p hsa-miR-323b-3p hsa-miR-363-3p hsa-miR-6736-3p
hsa-miR-4695-5p hsa-miR-3178 hsa-miR-4421 hsa-miR-6864-3p hsa-miR-24-3p hsa-miR-204-5p hsa-miR-6833-5p hsa-miR-4635 hsa-miR-661 hsa-miR-5000-5p hsa-miR-7113-5p hsa-miR-4439 hsa-miR-548ax hsa-miR-6809-5p hsa-miR-3922-3p hsa-miR-548x-5p hsa-miR-1236-5p hsa-miR-4726-5p hsa-miR-7113-3p hsa-miR-548aj-5p hsa-miR-302d-3p hsa-miR-1914-5p hsa-miR-302a-3p hsa-miR-6885-3p hsa-miR-3941
hsa-miR-4762-5p hsa-miR-5693 hsa-miR-218-5p hsa-miR-4310 hsa-miR-92a-3p hsa-miR-4768-3p hsa-miR-26b-5p hsa-miR-20a-5p hsa-miR-493-5p hsa-miR-524-5p hsa-miR-4650-3p hsa-miR-7151-3p hsa-miR-7114-5p hsa-miR-30e-5p hsa-miR-1183 hsa-miR-6753-5p hsa-miR-4524a-5p hsa-miR-4675 hsa-miR-7106-5p hsa-miR-3622b-5p hsa-miR-6739-5p hsa-miR-612 hsa-miR-654-5p hsa-miR-9500 hsa-miR-5586-3p
hsa-miR-4443 hsa-miR-3927-3p hsa-miR-5695 hsa-miR-6760-5p hsa-miR-1266-3p hsa-miR-5697 hsa-miR-3672 hsa-miR-4446-5p hsa-miR-197-3p hsa-miR-6511a-3p hsa-miR-4755-5p hsa-miR-532-5p hsa-miR-6855-3p hsa-miR-3689a-5p hsa-miR-4760-5p hsa-miR-6733-5p hsa-miR-557 hsa-miR-1271-3p hsa-miR-6742-3p hsa-miR-106a-5p hsa-miR-3126-5p hsa-miR-6513-5p hsa-miR-935 hsa-miR-486-3p hsa-miR-769-5p
hsa-miR-31-5p hsa-miR-6754-5p hsa-miR-193a-5p hsa-miR-6514-3p hsa-miR-31-3p hsa-miR-6875-3p hsa-miR-2110 hsa-miR-8485 hsa-miR-181d-5p hsa-miR-874-3p hsa-miR-7156-3p hsa-miR-3116 hsa-miR-4747-3p hsa-miR-520e-3p hsa-miR-6077 hsa-miR-4747-5p hsa-miR-518c-5p hsa-miR-1910-3p hsa-miR-4507 hsa-miR-191-5p hsa-miR-766-3p hsa-miR-506-3p hsa-miR-1229-3p hsa-miR-6499-3p hsa-miR-3650
hsa-miR-508-5p hsa-miR-30b-5p hsa-miR-30e-3p hsa-miR-7703 hsa-miR-4789-5p hsa-miR-29b-2-5p hsa-miR-6727-3p hsa-miR-877-5p hsa-miR-6829-3p hsa-miR-18a-3p hsa-miR-510-3p hsa-miR-616-5p hsa-miR-3689e hsa-miR-664a-3p hsa-miR-520c-3p hsa-miR-6862-3p hsa-miR-6506-5p hsa-miR-3664-3p hsa-miR-558 hsa-miR-650 hsa-miR-8055 hsa-miR-1343-3p hsa-miR-890 hsa-miR-532-3p hsa-miR-6731-3p
hsa-miR-649 hsa-miR-6843-3p hsa-miR-6851-5p hsa-miR-4327 hsa-miR-4749-3p hsa-miR-4643 hsa-miR-302f hsa-miR-3660 hsa-miR-4257 hsa-miR-4673 hsa-miR-6765-5p hsa-miR-6771-5p hsa-miR-3929 hsa-miR-6857-3p hsa-miR-943 hsa-miR-4733-3p hsa-miR-124-5p hsa-miR-5011-5p hsa-miR-499b-5p hsa-miR-302e hsa-miR-5004-5p hsa-miR-6818-5p hsa-miR-6500-3p hsa-miR-27b-3p hsa-miR-409-3p
hsa-miR-8052 hsa-miR-541-3p hsa-miR-4729 hsa-miR-3191-5p hsa-miR-6777-3p hsa-miR-32-5p hsa-miR-4724-5p hsa-miR-186-3p hsa-miR-362-3p hsa-miR-21-5p hsa-miR-4797-5p hsa-miR-17-5p hsa-let-7a-5p hsa-miR-18a-5p hsa-miR-371b-3p hsa-miR-589-5p hsa-miR-4795-5p hsa-miR-1324 hsa-miR-6791-3p hsa-miR-214-3p hsa-miR-548t-5p hsa-miR-664b-3p hsa-miR-1277-5p hsa-miR-4786-5p hsa-miR-6795-3p
hsa-miR-6512-3p hsa-miR-548d-5p hsa-miR-320e hsa-miR-6797-3p hsa-miR-519b-3p hsa-miR-4485-5p hsa-miR-3157-5p hsa-miR-199a-5p hsa-miR-4656 hsa-miR-572 hsa-miR-15b-3p hsa-miR-6849-3p hsa-miR-20b-3p hsa-miR-4741 hsa-miR-500a-5p hsa-let-7e-5p hsa-miR-328-3p hsa-miR-218-2-3p hsa-miR-4262 hsa-miR-96-5p hsa-miR-92b-3p hsa-miR-4756-5p hsa-miR-5696 hsa-miR-6831-5p hsa-miR-519d-5p
hsa-miR-877-3p hsa-miR-4426 hsa-miR-6884-5p hsa-miR-301a-3p hsa-miR-143-5p hsa-miR-5190 hsa-miR-1182 hsa-miR-4713-5p hsa-miR-4775 hsa-miR-6507-3p hsa-miR-512-3p hsa-miR-526b-5p hsa-miR-1306-5p hsa-miR-1321 hsa-miR-2861 hsa-miR-21-3p hsa-miR-375-3p hsa-miR-4475 hsa-miR-4258 hsa-miR-5582-3p hsa-miR-6514-5p hsa-miR-548bb-3p hsa-miR-181b-5p hsa-miR-548ah-5p hsa-miR-3680-3p
hsa-miR-6127 hsa-miR-4516 hsa-miR-466 hsa-miR-4270 hsa-miR-4418 hsa-miR-4715-3p hsa-miR-873-3p hsa-miR-423-5p hsa-miR-548f-3p hsa-miR-302b-3p hsa-miR-193a-3p hsa-miR-4793-3p hsa-miR-1261 hsa-miR-4518 hsa-miR-125b-5p hsa-miR-6799-5p hsa-miR-4668-3p hsa-miR-216a-3p hsa-miR-2113 hsa-miR-7157-5p hsa-miR-607 hsa-miR-4797-3p hsa-miR-6129 hsa-miR-519d-3p hsa-miR-6824-3p
hsa-miR-3128 hsa-miR-4802-5p hsa-miR-296-3p hsa-miR-1307-3p hsa-miR-5699-3p hsa-miR-4671-3p hsa-miR-6508-3p hsa-miR-3622a-3p hsa-miR-3189-3p hsa-miR-1297 hsa-miR-330-5p hsa-miR-6769b-5p hsa-miR-380-3p hsa-miR-7844-5p hsa-miR-4505 hsa-miR-548f-5p hsa-miR-8061 hsa-miR-652-3p hsa-miR-4264 hsa-miR-519c-3p hsa-miR-5092 hsa-miR-30d-3p hsa-miR-495-3p hsa-miR-1247-3p hsa-miR-4534
hsa-miR-483-5p hsa-miR-5591-3p hsa-miR-4728-5p hsa-miR-548av-5p hsa-miR-515-5p hsa-miR-199b-5p hsa-miR-30b-3p hsa-miR-8080 hsa-miR-665 hsa-miR-4441 hsa-miR-23a-5p hsa-miR-6509-5p hsa-miR-7152-3p hsa-miR-6838-5p hsa-miR-4659b-3p hsa-miR-371a-5p hsa-miR-759 hsa-miR-548t-3p hsa-miR-5690 hsa-miR-548av-3p hsa-miR-7846-3p hsa-miR-6771-3p hsa-miR-4733-5p hsa-miR-33a-3p hsa-miR-340-3p
hsa-miR-4487 hsa-miR-548k hsa-miR-507 hsa-miR-144-3p hsa-miR-5088-3p hsa-miR-3609 hsa-miR-7-2-3p hsa-miR-192-5p hsa-miR-181a-5p hsa-miR-4493 hsa-miR-8060 hsa-miR-4649-3p hsa-miR-3689b-3p hsa-let-7b-5p hsa-miR-6866-5p hsa-miR-4638-5p hsa-miR-6873-5p hsa-miR-616-3p hsa-miR-4290 hsa-miR-4318 hsa-miR-544a hsa-miR-34b-3p hsa-miR-6812-3p hsa-miR-744-5p hsa-miR-1287-5p
hsa-miR-5589-5p hsa-miR-340-5p hsa-miR-1228-3p hsa-miR-6501-5p hsa-miR-124-3p hsa-miR-365a-5p hsa-miR-922 hsa-miR-6511a-5p hsa-miR-302c-3p hsa-miR-100-5p hsa-miR-8076 hsa-miR-146a-5p hsa-miR-4524a-3p hsa-miR-6861-5p hsa-miR-939-3p hsa-miR-3975 hsa-miR-6715b-3p hsa-miR-4719 hsa-miR-1304-3p hsa-miR-6877-5p hsa-miR-4642 hsa-miR-376a-5p hsa-miR-4731-5p hsa-miR-1226-3p hsa-miR-3617-3p
hsa-miR-4495 hsa-miR-4510 hsa-miR-6730-3p hsa-miR-23b-3p hsa-miR-1825 hsa-miR-6511b-3p hsa-miR-335-5p hsa-miR-550a-5p hsa-miR-6746-5p hsa-miR-1267 hsa-miR-7114-3p hsa-miR-4640-5p hsa-miR-150-5p hsa-miR-548p hsa-miR-548g-5p hsa-miR-516b-3p hsa-miR-130b-3p hsa-miR-567 hsa-miR-6133 hsa-miR-7153-5p hsa-miR-4703-3p hsa-miR-3143 hsa-miR-3689a-3p hsa-miR-6759-3p hsa-miR-5583-3p
hsa-miR-3926 hsa-miR-3620-5p hsa-miR-526b-3p hsa-miR-548ar-3p hsa-miR-609 hsa-miR-3611 hsa-miR-6862-5p hsa-miR-548d-3p hsa-miR-4691-3p hsa-miR-1285-3p hsa-miR-20b-5p hsa-miR-1180-5p hsa-miR-6802-5p hsa-miR-3163 hsa-miR-216b-3p hsa-miR-3184-5p hsa-miR-450a-1-3p hsa-miR-6073 hsa-miR-455-3p hsa-miR-346 hsa-miR-1278 hsa-miR-181c-5p hsa-miR-4645-5p hsa-miR-2467-5p hsa-miR-142-3p
hsa-miR-330-3p hsa-miR-3681-3p hsa-miR-1273h-5p hsa-miR-3663-5p hsa-miR-629-3p hsa-miR-130a-3p hsa-miR-302c-5p hsa-miR-6794-3p hsa-miR-1281 hsa-miR-584-5p hsa-miR-4740-3p hsa-miR-373-3p hsa-miR-548h-3p hsa-miR-548az-3p hsa-miR-623 hsa-miR-4722-5p hsa-miR-2116-3p hsa-miR-23b-5p hsa-miR-611 hsa-miR-4738-3p hsa-miR-548aw hsa-miR-4480 hsa-miR-454-3p hsa-miR-4789-3p hsa-miR-6893-5p
hsa-miR-3619-5p hsa-miR-4676-3p hsa-miR-548ap-3p hsa-miR-3135b hsa-miR-5196-5p hsa-miR-4492 hsa-miR-5584-5p hsa-miR-6765-3p hsa-miR-130b-5p hsa-miR-3613-3p hsa-miR-4701-3p hsa-miR-3924 hsa-miR-3944-5p hsa-miR-3945 hsa-miR-195-3p hsa-miR-6811-3p hsa-miR-3689c hsa-miR-6868-3p hsa-miR-4326 hsa-miR-4469 hsa-miR-3133 hsa-miR-660-3p hsa-miR-16-5p hsa-miR-137-3p hsa-miR-513a-5p
hsa-miR-25-3p hsa-miR-431-5p hsa-miR-5590-3p hsa-miR-4282 hsa-miR-3188 hsa-miR-7109-3p hsa-miR-19b-1-5p hsa-miR-6773-3p hsa-miR-545-3p hsa-miR-4423-5p hsa-miR-6736-5p hsa-miR-27a-3p hsa-miR-4662a-5p hsa-miR-921 hsa-miR-6894-5p hsa-miR-6756-5p hsa-miR-372-3p hsa-miR-7162-5p hsa-miR-9-5p hsa-miR-4662b hsa-miR-603 hsa-miR-1279 hsa-miR-889-3p hsa-miR-19a-3p hsa-miR-6839-3p
hsa-miR-3925-3p hsa-miR-301b-3p hsa-miR-6738-3p hsa-miR-6749-3p hsa-miR-133b hsa-miR-6840-3p hsa-miR-4455 hsa-miR-3652 hsa-miR-10a-3p hsa-miR-27a-5p hsa-miR-217-5p hsa-miR-10a-5p hsa-miR-4734 hsa-miR-615-3p hsa-miR-10b-5p hsa-miR-543 hsa-miR-550b-2-5p hsa-miR-367-3p hsa-miR-5089-3p hsa-miR-4753-3p hsa-miR-196b-5p hsa-miR-660-5p hsa-miR-646 hsa-miR-30c-1-3p hsa-miR-371b-5p
hsa-miR-3176 hsa-miR-3153 hsa-miR-548e-3p hsa-miR-2114-5p hsa-miR-520d-3p hsa-miR-4511 hsa-miR-520a-3p hsa-miR-193b-3p hsa-miR-6778-3p hsa-miR-548ac hsa-miR-215-5p hsa-miR-6734-3p hsa-miR-149-3p hsa-miR-3160-3p hsa-miR-6787-3p hsa-miR-6768-3p hsa-miR-107 hsa-miR-6749-5p hsa-miR-452-5p hsa-miR-1304-5p hsa-miR-4430 hsa-miR-30a-3p hsa-miR-8054 hsa-miR-5701 hsa-miR-372-5p
hsa-miR-887-5p hsa-miR-758-5p hsa-miR-941 hsa-miR-500b-3p hsa-miR-3614-5p hsa-miR-503-5p hsa-miR-5001-5p hsa-miR-668-3p hsa-miR-3667-3p hsa-miR-498-5p hsa-miR-4434 hsa-miR-3131 hsa-miR-93-5p hsa-miR-199a-3p hsa-miR-485-5p hsa-miR-185-5p hsa-miR-4684-5p hsa-miR-484 hsa-miR-504-3p hsa-miR-6808-5p hsa-miR-155-5p hsa-miR-410-3p hsa-miR-379-3p hsa-miR-548aa hsa-miR-6883-5p
hsa-miR-320a-3p hsa-miR-19b-2-5p hsa-miR-221-5p hsa-miR-6847-3p hsa-miR-5692a hsa-miR-1468-3p hsa-miR-3616-5p hsa-miR-762 hsa-miR-1827 hsa-miR-520h hsa-miR-4508 hsa-miR-4676-5p hsa-miR-30c-5p hsa-miR-377-5p hsa-miR-373-5p hsa-miR-222-3p hsa-miR-4498 hsa-miR-6867-5p hsa-miR-4755-3p hsa-miR-4465 hsa-miR-744-3p hsa-miR-6832-5p hsa-miR-6848-3p hsa-miR-6895-3p hsa-miR-6072
hsa-miR-30a-5p hsa-miR-4474-3p hsa-miR-570-3p hsa-miR-500b-5p hsa-miR-1245a hsa-miR-3689f hsa-miR-367-5p hsa-miR-7706 hsa-miR-5571-5p hsa-miR-6807-3p hsa-miR-6752-3p hsa-miR-548n hsa-miR-4537 hsa-miR-4781-3p hsa-miR-6741-3p hsa-miR-4750-3p hsa-miR-4531 hsa-miR-4524b-3p hsa-miR-6719-3p hsa-miR-383-3p hsa-miR-6747-3p hsa-miR-3666 hsa-miR-6764-3p hsa-miR-4513 hsa-miR-5189-5p
hsa-miR-4284 hsa-miR-4287 hsa-miR-3940-5p hsa-miR-3190-5p hsa-miR-7162-3p hsa-miR-100-3p hsa-miR-1296-5p hsa-miR-550a-3-5p hsa-miR-562 hsa-miR-7-1-3p hsa-miR-190b-5p hsa-miR-6134 hsa-miR-106a-3p hsa-miR-6891-3p hsa-miR-6766-5p hsa-miR-30d-5p hsa-miR-573 hsa-miR-16-2-3p hsa-miR-6124 hsa-miR-5688 hsa-miR-769-3p hsa-miR-766-5p hsa-miR-191-3p hsa-miR-361-5p hsa-miR-4295
hsa-miR-4486 hsa-miR-3199 hsa-miR-548c-3p hsa-miR-4771 hsa-miR-448 hsa-miR-4526 hsa-miR-19b-3p hsa-miR-520g-3p hsa-miR-129-2-3p hsa-miR-940 hsa-miR-1298-5p hsa-miR-6785-5p hsa-miR-4311 hsa-miR-509-3-5p hsa-miR-5585-5p hsa-miR-4433a-3p hsa-miR-1-3p hsa-miR-6748-3p hsa-miR-4739 hsa-miR-153-3p hsa-miR-548s hsa-miR-8085 hsa-miR-6734-5p hsa-miR-6516-5p hsa-miR-3689d
hsa-miR-3122 hsa-miR-892c-3p hsa-miR-3148 hsa-miR-362-5p hsa-miR-1914-3p hsa-miR-5698 hsa-miR-8073 hsa-miR-6779-5p hsa-miR-6769a-5p hsa-miR-542-3p hsa-miR-4688 hsa-miR-4524b-5p hsa-miR-424-5p hsa-miR-4647 hsa-miR-6784-3p hsa-miR-377-3p hsa-miR-5089-5p hsa-miR-4307 hsa-miR-216b-5p hsa-miR-548z hsa-miR-299-5p hsa-miR-6858-3p hsa-miR-6827-3p hsa-miR-548az-5p hsa-miR-5194
hsa-miR-548ao-5p hsa-miR-4522 hsa-miR-6076 hsa-miR-4478 hsa-miR-3674 hsa-miR-3136-5p hsa-miR-4291 hsa-miR-3118 hsa-miR-5787 hsa-miR-216a-5p hsa-miR-1226-5p hsa-miR-520d-5p hsa-miR-658 hsa-miR-2467-3p hsa-miR-765 hsa-miR-1251-3p hsa-miR-6731-5p hsa-miR-3612 hsa-miR-3190-3p hsa-miR-1915-5p hsa-miR-8079 hsa-miR-4722-3p hsa-miR-205-5p hsa-miR-324-3p hsa-miR-488-3p
hsa-miR-3126-3p hsa-miR-142-5p hsa-miR-888-5p hsa-miR-519a-3p hsa-miR-1910-5p hsa-miR-1283 hsa-miR-3140-3p hsa-miR-1266-5p hsa-miR-544b hsa-miR-196a-5p hsa-miR-6890-3p hsa-miR-6508-5p hsa-miR-122-5p hsa-miR-153-5p hsa-miR-329-3p hsa-miR-34a-5p hsa-miR-1587 hsa-miR-4773 hsa-miR-4765 hsa-miR-4279 hsa-miR-6832-3p hsa-miR-5006-3p hsa-miR-509-5p hsa-miR-15a-5p hsa-miR-6720-5p
hsa-miR-7154-3p hsa-miR-670-5p hsa-miR-655-5p hsa-miR-634 hsa-miR-6515-5p hsa-miR-4779 hsa-miR-6834-5p hsa-miR-6878-5p hsa-miR-198 hsa-miR-450b-5p hsa-miR-98-5p hsa-miR-4667-3p hsa-miR-8067 hsa-miR-3065-5p hsa-miR-3671 hsa-miR-1246 hsa-miR-25-5p hsa-miR-2052 hsa-miR-4753-5p hsa-miR-4772-3p hsa-miR-516a-3p hsa-miR-6845-3p hsa-miR-619-5p
